UBAP2L
Homo sapiens, miEAA, NPInter precursor

microRNAs (3):
- hsa-mir-216b
- hsa-mir-24-1
- hsa-mir-320a
